Organism: Homo sapiens
Source: Rat Genome Database disease ontology annotations
Evidence codes: EXP inferred from experiment; IAGP association of genotype and phenotype

Genes annotated directly (1):
- LHB (luteinizing hormone subunit beta): EXP from CTD; IAGP from ClinVar; IAGP from OMIM; 3 more

Disease: hypogonadotropic hypogonadism 23 with or without anosmia
A hypogonadotropic hypogonadism that has material basis in homozygous or compound heterozygous mutation in the LHB gene on chromosome 19q13.
Identifier: DOID:0090091
Synonyms: 46,XY disorder of sex development due to LHB deficiency; 46,XY disorder of sex development due to luteinizing hormone subunit beta deficiency; 46,XY DSD due to LHB deficiency; 46,XY DSD due to luteinizing hormone subunit beta deficiency; fertile eunuch syndrome; HH23
Parent terms: is a autosomal recessive disease; is a hypogonadotropic hypogonadism; is a syndrome; is a eunuchism
